Transcription factor: IRX3 (iroquois homeobox 3)
Species: Homo sapiens
Database: ChEA3, ARCHS4 co-expression library
Content: the 300 genes whose expression follows the factor's most closely across public RNA-seq samples

Co-expressed genes (300):
IRX5, GATA3, SPDEF, IRX1, SLC2A4RG, CELSR1, ESRP2, NHSL3, BCAM, FOXA1, ALDH3B2, SREBF1, PTPRF, CNOT12, ESR1, SACK1H, SCRIB, CRACR2B, RBBP8NL, EPN3, MLPH, DDR1, TFAP2A, TNRC18, CAMSAP3,
PPDPF, NHERF2, CENPB, CCDC78, ARHGAP39, EFHD1, MAPK15, HID1, AKT1, PLXNB2, MUC1, CDC42BPG, BICDL2, RHPN1, PAK4, SSH3, CASZ1, SEMA3F, HOXC6, NUMA1, NPAS2, PPP1R16A, NFIC, GRHL2, SH3GLB2,
SIX5, JUP, EVPL, CASKIN2, HDGF, TMC4, PROM2, PLXNB1, AZGP1, FOXP4, CITED4, CYB561, FASN, INPPL1, LZTS2, TOP1, ERBB3, CBX4, SLC25A10, OR5AL2P, ZNF768, NOTCH3, ADAM15, ZNF512B, STARD10,
RGL2, MTA1, EMP2, ATN1, JPT2, RAB11FIP3, GIPC1, PLPPR3, OBSL1, TMEM184A, ZNF703, LRFN4, PTMS, XBP1, KRT19, PIK3R2, HOXC9, INHBB, CCDC82, TJP3, PLEKHS1, CEP170B, GAS2L2, GALNT6, KIF12,
TEAD3, HSPB1, HOXC11, ZNF664, ELMO3, TRPS1, CAPS, CRABP2, CPSF1, WDR38, LRRC46, LAMA5, EPS8L2, CDS1, SAPCD2, DUS1L, ADCY6, SOX12, ANKRD30A, NECAB3, TMEM132A, PKP3, B4GALNT3, FOXJ1, CREB3L4,
ATP2C2, RTN4RL1, ZNF598, KAZALD1, DVL1, IGSF3, PACSIN3, CFAP73, CYP4B1, DLG5, EPS8L1, LAMB2, PAEP, SERINC2, GSE1, PCGF2, RHBDF1, GOLGB1, ERGIC1, PITX1, GOLGA2P7, RABL6, VWA1, CBX8, FBRSL1,
CFAP157, MAZ, TMEM190, CD164L2, TELO2, CROCC, MYO1C, SMARCD2, HNRNPUL1, PLEKHH3, PTPRU, FKBP4, RECQL4, OPLAH, LMX1B, NR2F6, RAI1, WWC1, EPPK1, PRKCSH, CUEDC1, BCL9L, ARFGAP1, RAB25, ZBTB42,
REPIN1, PRR12, LSM14B, JAG2, CORO1B, MAP3K6, RNF187, TRAF7, SMARCA4, PTPA, CDC42BPB, DVL3, JMJD8, HR, PPP1R13L, SLC39A6, HMG20B, CLUH, PABPN1, B4GALT2, CAPNS1, FBXL19, LRP5, WIZ, PEA15,
TRIM29, HAGHL, MYO5C, CCDC17, SEC16A, WFDC2, TPPP3, PIEZO1, AGR3, SAMD1, TMEM259, EPN1, TBC1D9, NFE2L1, DCDC2B, AFDN, ATP8A2P1, ERF, BAG6, RSPH1, ZNF629, SCAF1, CCDC33, NACC1, NR2F2,
CD151, RARG, CLIC6, TSPAN9, ENSA, MS4A8, TEKT1, CLXN, SCGB3A1, RAB1B, INTS1, DNAI2, DMPK, HOXC10, LLGL2, NECTIN2, ZNF219, DEGS2, OSBPL5, LDLRAD1, NCOR2, AGRN, MLLT1, SCNN1A, APH1A,
CANT1, EME2, TBC1D9B, NKD2, CCDC170, SLC22A23, WDR90, LRRC10B, IFT140, STC2, TRAF4, DOK7, RAD23B, BTBD2, CFAP45, CDHR3, SHROOM3, P2RY2, TAOK2, SCGB1A1, LRP3, HDLBP, TSC2, IRF2BP1, HOXC13,
KIFC2, SPATA18, HOXC4, ZMYND10, TSPAN1, GLIS2, TNS2, ALDH3B1, CIBAR2, IL17RC, STRN4, ARHGAP35, ABCA3, CSNK1E, MAVS, CLDN3, NECTIN4, ANO8, AKT1S1, LRRC71, PRRC2A, P4HB, KIF1C, CDH1, IER5L
